negative regulation of hydrogen peroxide-induced neuron intrinsic apoptotic signaling pathway
Canis lupus familiaris, Gene Ontology annotations

Any process that stops, prevents or reduces the frequency, rate or extent of a hydrogen peroxide-induced neuron intrinsic apoptotic signaling pathway.

Identifier: GO:1903384
Synonyms: down regulation of H2O2-induced neuron intrinsic apoptotic signaling pathway; down regulation of neuron intrinsic apoptotic signaling pathway in response to H2O2; down regulation of neuron intrinsic apoptotic signaling pathway in response to hydrogen peroxide; down-regulation of H2O2-induced neuron intrinsic apoptotic signaling pathway; down-regulation of neuron intrinsic apoptotic signaling pathway in response to H2O2; down-regulation of neuron intrinsic apoptotic signaling pathway in response to hydrogen peroxide
Parent terms: is a negative regulation of oxidative stress-induced neuron intrinsic apoptotic signaling pathway; is a regulation of hydrogen peroxide-induced neuron intrinsic apoptotic signaling pathway; is a negative regulation of intrinsic apoptotic signaling pathway in response to hydrogen peroxide
Regulates: negatively regulates neuron intrinsic apoptotic signaling pathway in response to hydrogen peroxide
Aspect: biological process
Evidence codes: IEA electronic annotation

Genes annotated directly (1):
- PINK1 (PTEN induced kinase 1): involved in, IEA
